macrophage peri LPS thio 0hrs
Mus musculus, Enrichr library Mouse Gene Atlas

Set type: genes expressed above or below average in a tissue or tissue sample
Resource: http://biogps.org/downloads/

Genes (352):
Cipc, Rgl1, Zfp28, Or52e15, Cdk18, Ahnak, Med15, Prcp, Mpeg1, Fblim1, Abcc5, Dpp7, Hsd17b11, Mcoln1, 5430427N15Rik, Aig1, Slc29a3, Gtf2a1, Iqsec1, Niban2, Plekhm1, Lipn, Insyn1, Sdcbp, Tcirg1,
Slc61a1, Plbd2, Gusb, Nup62, Tmem154, Trem2, Adamtsl5, Arl8b, Bloc1s3, Tex261, Naglu, Ube2l3, Cd84, Vamp4, Ctsb, Gla, AA408954, Slc35f6, Il7r, Rps6, Fabp5, Atp6v1c1, Mov10, Tbc1d22a, Ago2,
St6galnac2, Neurog3, Plekho1, Cerk, Lrp12, Mfge8, Nhlrc3, Rilpl2, Cacul1, Sdc1, Qpct, Spsb2, Rnh1, Mfsd11, Nin, Abcg1, P2rx4, Tmem82, Arid3a, Il3ra, Nagk, Ctsl, Tatdn2, Mcoln3, Amdhd2,
Atp6v1g1, Scyl2, 0610042E11Rik, Plin2, Anpep, Capn15, B130019D13Rik, Atg7, Nckap5l, Slc8b1, 9330133O14Rik, Zfp235, Fgfr4, Neu1, Atp6v1a, A030005K14Rik, Cmtm3, Steap3, Flvcr1, Renbp, Kif1c, Pet100, Mmp12, 4930480K02Rik, D330040H18Rik,
Cd300lb, 4933413I22Rik, Spg21, Tmem35b, Tec, Dennd11, Nphp4, Daglb, Tecpr1, Gpr137b-ps, LOC100503652, 4833419A21Rik, Ubtd1, Man2b1, Stx4a, Fam20c, Soat1, Arhgap10, Lhfpl2, 4930444K16Rik, Trim23, Gpr137b, Srd5a3, Tmem268, Ctns,
Mcc, Gpnmb, Myo1f, Amz1, Tom1, D630004N19Rik, Slc38a7, Slc38a6, Dnase1l1, Scn8a, Peds1, Hpse, Klhdc4, Mrtfa, Cd109, 5033417F24Rik, Nagpa, Bnip3l, Dnaaf10, Map3k3, Hsp90aa1, Dio2, Lgmn, Litaf, 5031439G07Rik,
Tpcn2, Lamtor1, Slc6a8, Chp1, Zfyve26, Hk3, Man1c1, Slc30a1, Prokr1, Anxa1, Sestd1, Slc36a4, Atg13, Dusp3, Ctsd, B4galt5, Arhgap25, Nobox, Pid1, Srxn1, Tpp1, Psmd8, Slc11a1, Hipk2, Cnnm3,
Pira2, Itgb2, Ap5s1, Kctd21, Clec7a, Dnmt3a, Lrp1, Cdk20, Il10ra, Pstpip1, Sgpl1, Maml1, Tlr13, Zfand2a, Alcam, AI413582, Rtf2, BC003266, 4930449E01Rik, Eya3, Klc4, Sack1f, Npc2, Slc68a1, Rhov,
Pld3, Gpr146, Myo5a, 4930526H09Rik, Snx27, Uvssa, Tspan14, Entpd1, St6galnac4, Cln8, Rgl2, Fam228a, Tnfsf13os, AF251705, Ctsa, Ly6k, Plin3, Stk11ip, Hexa, Plxnc1, LOC100505066, Rassf8, Retreg3, Mfsd12, Cldn1,
Fadd, Krt34, Fnip2, Vat1, Rab7b, Atp6v0e, Ptpn1, AA536748, Mroh1, Tmem140, Lonrf3, Myo9b, Vsir, S1pr2, Dennd2a, Map3k20, Mamdc2, Tor2a, Nceh1, 9430038I01Rik, Spsb4, Lipa, Zfp771, Gns, Mindy1,
4930570E01Rik, Scpep1, AU015723, Fibp, E330022O07, Rapgef6, Pla2g15, Treml6, S100a1, 5730408A14Rik, 6030400A10Rik, Lat2, Zfp709, Csf2ra, Wsb2, Sox14, Creg1, 9230118N17Rik, 2010308F09Rik, Wdr91, Cic, LOC100503265, Galnt6, Fam50a, Slc16a10,
Cd68, Atp6v0a1, B4galt7, 1810034E14Rik, Slc6a6, LOC100502917, Il10rb, Fbxo32, Galns, Zdhhc3, Ninj1, Usf2, Cyba, Mpp1, Atg4c, 2900076A13Rik, Tmem165, Arl10, Cerkl, Marchf2, Vps35l, 2510009E07Rik, Dhrs3, 1700003F12Rik, Dtnbp1,
Atp6v0d2, Npc1, Nr2c2, F7, C230096C10RIK, Plekhm2, Myom2, Mmp19, Plekhg1, Snx12, E230032D23Rik, Pi4k2a, Skap2, Naga, Cdk9, Acox3, Psap, Adissp, Arf6, Rab7, Samd8, Grb2, Ttyh2, Hacd4, Plxna1,
Sts, Knop1, Slc25a30, Nfam1, Socs6, Itgax, Idua, Colgalt1, Galc, Thap6, Ptrh1, AA675344, Ccr1, Zfp655, Prss46, 5830416I19Rik, Ldlrap1, Ap3s1, Syngr1, Cd300a, Sh2d3c, Vps18, Vapb, Tbc1d20, Tpra1,
Rab3gap2, Tmem65
